Seh1-associated complex
Gallus gallus, Gene Ontology annotations

A GTPase-activating protein (GAP) complex that regulates TORC1 signaling by interacting with the Rag GTPase. In S. cerevisiae the complex contains Seh1p, Sec13p, Npr2p, Npr3p, Iml1p, Mtc5p, Rtc1p, and Sea4p.

Identifier: GO:0035859
Synonyms: GATOR complex; SEA complex
Parent terms: is a protein-containing complex
Child terms with annotated genes: GATOR2 complex (9); GATOR1 complex (3)
Aspect: cellular component
Evidence codes: IBA biological aspect of ancestor; IEA electronic annotation

Genes annotated directly (2):
- SEH1L (SEH1 like nucleoporin): part of, IBA
- WDR59 (WD repeat domain 59): part of, IBA; IEA

Further genes annotated to more specific terms (9):
- DEPDC5 (DEP domain containing 5)
- GATSL3 (GATS protein like 3)
- MIOS (meiosis regulator for oocyte development)
- NPRL3 (NPR3 like, GATOR1 complex subunit)
- SESN1 (sestrin 1)
- SESN2 (sestrin 2)
- SESN3 (sestrin 3)
- SZT2 (seizure threshold 2 homolog (mouse))
- WDR24 (WD repeat domain 24)
